miR-582-5p
Mus musculus, TargetScan Mouse

Method: predicted from conserved seed matches in 3' UTRs; 8mer sites are usually the strongest, then 7mer-m8 and 7mer-A1

Predicted targets whose best site is 7mer-1a (150):
- 2900026A02Rik (RIKEN cDNA 2900026A02 gene)
- Abhd17c (abhydrolase domain containing 17C)
- Abtb2 (ankyrin repeat and BTB domain containing 2)
- Acvr1 (activin A receptor, type 1)
- Acvr1b (activin A receptor, type 1B)
- Afap1 (actin filament associated protein 1)
- Ankrd11 (ankyrin repeat domain 11)
- Ankrd17 (ankyrin repeat domain 17)
- Ankrd52 (ankyrin repeat domain 52)
- App (amyloid beta precursor protein)
- Arhgdib (Rho, GDP dissociation inhibitor beta)
- Arpc4 (actin related protein 2/3 complex, subunit 4)
- Ascc3 (activating signal cointegrator 1 complex subunit 3)
- Atp1b2 (ATPase, Na+/K+ transporting, beta 2 polypeptide)
- Bicra (BRD4 interacting chromatin remodeling complex associated protein)
- Bmpr1b (bone morphogenetic protein receptor, type 1B)
- Camk2n1 (calcium/calmodulin-dependent protein kinase II inhibitor 1)
- Cav3 (caveolin 3)
- Ccnt2 (cyclin T2)
- Cdc42ep3 (CDC42 effector protein 3)
- Cdh6 (cadherin 6)
- Cdk6 (cyclin dependent kinase 6)
- Chchd4 (coiled-coil-helix-coiled-coil-helix domain containing 4)
- Chrm5 (cholinergic receptor, muscarinic 5)
- Chsy1 (chondroitin sulfate synthase 1)
- Cpne4 (copine IV)
- Creb1 (cAMP responsive element binding protein 1)
- Csnk1a1 (casein kinase 1, alpha 1)
- Csnk2a1 (casein kinase 2, alpha 1 polypeptide)
- Ctbp1 (C-terminal binding protein 1)
- Dcbld2 (discoidin, CUB and LCCL domain containing 2)
- Dcp2 (decapping mRNA 2)
- Dgki (diacylglycerol kinase, iota)
- Dido1 (death inducer-obliterator 1)
- Dip2b (disco interacting protein 2 homolog B)
- Dmd (dystrophin, muscular dystrophy)
- Eea1 (early endosome antigen 1)
- Elf5 (E74-like factor 5)
- Emc7 (ER membrane protein complex subunit 7)
- Emp2 (epithelial membrane protein 2)
- Ero1a (endoplasmic reticulum oxidoreductase 1 alpha)
- Fam168a (family with sequence similarity 168, member A)
- Fam199x (family with sequence similarity 199, X-linked)
- Fam204a (family with sequence similarity 204, member A)
- Fam222b (family with sequence similarity 222, member B)
- Fbxl3 (F-box and leucine-rich repeat protein 3)
- Fbxo32 (F-box protein 32)
- Fnta (farnesyltransferase, CAAX box, alpha)
- Fzd4 (frizzled class receptor 4)
- G3bp1 (G3BP stress granule assembly factor 1)
- Gclc (glutamate-cysteine ligase, catalytic subunit)
- Get4 (golgi to ER traffic protein 4)
- Gja1 (gap junction protein, alpha 1)
- Gmpr (guanosine monophosphate reductase)
- Gnpda2 (glucosamine-6-phosphate deaminase 2)
- Golga4 (golgin A4)
- Golgb1 (golgin B1)
- Gria4 (glutamate receptor, ionotropic, AMPA4 (alpha 4))
- Hdgfl3 (HDGF like 3)
- Herc4 (hect domain and RLD 4)
- Hmgcr (3-hydroxy-3-methylglutaryl-Coenzyme A reductase)
- Hnrnpa2b1 (heterogeneous nuclear ribonucleoprotein A2/B1)
- Hsp90b1 (heat shock protein 90, beta (Grp94), member 1)
- Idh2 (isocitrate dehydrogenase 2 (NADP+), mitochondrial)
- Igf2r (insulin-like growth factor 2 receptor)
- Ikzf4 (IKAROS family zinc finger 4)
- Ipo8 (importin 8)
- Itprid2 (ITPR interacting domain containing 2)
- Jak2 (Janus kinase 2)
- Klf12 (Kruppel-like transcription factor 12)
- Ldlrad4 (low density lipoprotein receptor class A domain containing 4)
- Lingo2 (leucine rich repeat and Ig domain containing 2)
- Luc7l2 (LUC7-like 2 (S. cerevisiae))
- Map3k13 (mitogen-activated protein kinase kinase kinase 13)
- Mapk1ip1l (mitogen-activated protein kinase 1 interacting protein 1-like)
- Mat2a (methionine adenosyltransferase 2A)
- Mbd2 (methyl-CpG binding domain protein 2)
- Med14 (mediator complex subunit 14)
- Mef2d (myocyte enhancer factor 2D)
- Megf9 (multiple EGF-like-domains 9)
- Mier1 (MEIR1 treanscription regulator)
- Mn1 (Mn1 proto-oncogene, transcriptional regulator)
- Mrgbp (MRG/MORF4L binding protein)
- Msi1 (musashi RNA-binding protein 1)
- Mtdh (metadherin)
- Mtf2 (metal response element binding transcription factor 2)
- Mtmr2 (myotubularin related protein 2)
- Myo5b (myosin VB)
- Naa16 (N(alpha)-acetyltransferase 16, NatA auxiliary subunit)
- Nek7 (NIMA (never in mitosis gene a)-related expressed kinase 7)
- Nsd1 (nuclear receptor-binding SET-domain protein 1)
- Orc4 (origin recognition complex, subunit 4)
- Panx2 (pannexin 2)
- Pax8 (paired box 8)
- Pde4a (phosphodiesterase 4A, cAMP specific)
- Phf20 (PHD finger protein 20)
- Phlda1 (pleckstrin homology like domain, family A, member 1)
- Pi15 (peptidase inhibitor 15)
- Pikfyve (phosphoinositide kinase, FYVE type zinc finger containing)
- Pknox1 (Pbx/knotted 1 homeobox)
- Plekha1 (pleckstrin homology domain containing A1)
- Ppp1cb (protein phosphatase 1 catalytic subunit beta)
- Ppp1r13b (protein phosphatase 1, regulatory subunit 13B)
- Prrt4 (proline-rich transmembrane protein 4)
- Psmb5 (proteasome (prosome, macropain) subunit, beta type 5)
- Ptch1 (patched 1)
- Ptchd4 (patched domain containing 4)
- Ptpn9 (protein tyrosine phosphatase, non-receptor type 9)
- Pygo1 (pygopus 1)
- R3hdm2 (R3H domain containing 2)
- Rab11fip1 (RAB11 family interacting protein 1 (class I))
- Rai1 (retinoic acid induced 1)
- Rasa1 (RAS p21 protein activator 1)
- Rasal2 (RAS protein activator like 2)
- Rbl2 (RB transcriptional corepressor like 2)
- Rgma (repulsive guidance molecule family member A)
- Rmnd5a (required for meiotic nuclear division 5 homolog A)
- Rnf139 (ring finger protein 139)
- Rprd2 (regulation of nuclear pre-mRNA domain containing 2)
- Rsbn1l (round spermatid basic protein 1-like)
- Sap30l (SAP30-like)
- Satb1 (special AT-rich sequence binding protein 1)
- Scrib (scribbled planar cell polarity)
- Shank2 (SH3 and multiple ankyrin repeat domains 2)
- Shisa6 (shisa family member 6)
- Skp1 (S-phase kinase-associated protein 1)
- Slc4a4 (solute carrier family 4 (anion exchanger), member 4)
- Snx11 (sorting nexin 11)
- Sorbs1 (sorbin and SH3 domain containing 1)
- Sox13 (SRY (sex determining region Y)-box 13)
- Sp4 (trans-acting transcription factor 4)
- Spidr (scaffolding protein involved in DNA repair)
- St6galnac3 (ST6 (alpha-N-acetyl-neuraminyl-2,3-beta-galactosyl-1,3)-N-acetylgalactosaminide alpha-2,6-sialyltransferase 3)
- Strbp (spermatid perinuclear RNA binding protein)
- Tbc1d19 (TBC1 domain family, member 19)
- Tead1 (TEA domain family member 1)
- Tek (TEK receptor tyrosine kinase)
- Tet1 (tet methylcytosine dioxygenase 1)
- Tgif2 (TGFB-induced factor homeobox 2)
- Tmem132d (transmembrane protein 132D)
- Trim44 (tripartite motif-containing 44)
- Trmt2a (TRM2 tRNA methyltransferase 2A)
- Tulp4 (TUB like protein 4)
- Uba6 (ubiquitin-like modifier activating enzyme 6)
- Vps4b (vacuolar protein sorting 4B)
- Ywhaz (tyrosine 3-monooxygenase/tryptophan 5-monooxygenase activation protein, zeta polypeptide)
- Zfp24 (zinc finger protein 24)
- Zfp618 (zinc finger protein 618)
- Zfp704 (zinc finger protein 704)
- Znrf3 (zinc and ring finger 3)

Predicted targets whose best site is 7mer-m8 (215):
Rbm15b, Xpo4, Map3k1, Rab1a, Mob1a, Vav2, Hnrnpa1, Zfta, Npat, Pura, B3gat1, Lrrc7, Arx, Klf15, Vstm2b, Spire1, Ckap4, Usp14, Ubash3b, Ppp1r12a, Usp32, Mtcl2, Zfand5, Ado, Gabpb1,
Emsy, Mecom, Inpp5b, Rlf, Pde4d, Vps26b, Sox5, Fbxo11, Kmt2e, Vldlr, Rock1, Mnt, Pou2f1, Vangl2, Psme4, Dnajc5, Chd7, Gfpt1, Arl8a, Smarca4, Reep3, Cbx3, Phf13, Gtf2a1, Gramd1b,
Kcng3, Rps6ka3, Mosmo, Kcnq3, Lig3, Clns1a, Tdg, Ube2b, Ebf3, Hmgb1, Klhdc2, Bclaf1, Dpysl5, Pak4, Adgrl2, Ambra1, Pou2f2, Shprh, Rev3l, Camta1, Rbms3, Myo1b, Mkrn2, Hnrnpul2, Dyrk2,
Pisd, Phf6, Rtn4rl1, Zfhx3, Insm1, Cdk17, Sla2, Zbtb10, Ankrd13c, Tcf4, Grid1, Foxc1, Zfp609, Fzd9, Slc39a5, Pcdh7, Top1, Zfhx4, Atf2, Hnrnpdl, Tshz3, Mastl, Stx12, Septin11, Xylt1,
Auts2, Dag1, Fzd3, Mycbp, AI593442, Sort1, Hmgb2, Hoxa4, Nhsl2, Tsr2, Bcl2l2, Msh6, Lrp6, Aco2, Ddx3x, Asap2, Nfia, Rora, Nr5a2, Btbd7, Lsm6, Cux1, Meis1, Ermn, Ss18,
Sspn, Adamtsl1, Ank1, Akirin2, Gm20671, Bmpr1a, Map2k4, Kcnh7, Mxd1, Coq8a, Atp5mk, Aff3, Gpc4, Ypel2, Slc2a13, Cdyl, Rbms1, Klhl28, Mtss1, Cdpf1, Rev1, Ltbp1, Tamalin, Adgrg1, Fndc3b,
Gpr101, Eps8, Ebf2, Camk1d, Hipk2, Kcnh5, Chmp4b, Hnrnpu, Etv1, Eloc, Slc33a1, Hif1a, Txndc12, Ptpru, Fosl2, Chfr, Trim9, Vwc2l, Atp2b1, Macir, Rbm25, Rab11fip4, Sesn3, Gpr62, Ssbp2,
Rsf1, Rfx7, Cacna2d2, Rragd, Nt5c2, Nadk2, Lgr4, Ppargc1b, Tmem263, Zfp292, Slitrk4, Kmt2d, Tmed10, Nufip2, Pam, Arrdc3, Exosc9, Samd12, Notch1, Agps, Zbtb20, Lmx1a, 3830408C21Rik, Usp49, Hapstr1,
Mios, Dlx5, Prickle1, Mdga2, Caskin2, Filip1l, Erp29, Nfib, Mapk8, Cpd, Rufy3, Nek6, Atrx, Ipmk, Cachd1

Predicted targets whose best site is 8mer (225):
1700025G04Rik, Abhd17b, Abhd2, Acsl6, Adamts6, Adgrg2, Agtr2, Akap13, Akr1b1, Ankrd12, Ankrd33b, Ankrd44, Aox1, Ap4s1, Apc, Aqp4, Arhgap42, Arhgef12, Atp10b, Azin1, B3galnt2, Bcar3, Bckdhb, Bcl11b, Bzw1,
Cacna1d, Camsap2, Ccdc178, Ccdc71l, Ccn6, Ccnd3, Ccr2, Cd24a, Cd81, Cdc50a, Cdca4, Celf2, Cemip2, Cmip, Cnst, Col12a1, Col17a1, Cpne8, Crebzf, Creg2, Crem, Crispld1, Csmd1, Cxxc4, Cybrd1,
Cyp4b1, D16Ertd472e, Dab2ip, Dgkh, Dnaja2, Dtnbp1, Duoxa2, Dync1li1, Ecpas, Ehmt1, Eif4e, Eif4g2, Eif5b, Eml4, Epc2, Etfrf1, Faim, Fam168b, Fam91a1, Fbxo33, Fbxw11, Fgf9, Fmr1, Fnbp4, Foxp1,
Foxp2, Frmd4a, Fzd2, Gabrb1, Galnt18, Gm43517, Gm4791, Gm5447, Gm5641, Gm6793, Gnai3, Golga3, Gpcpd1, Gpm6b, Gprin3, Greb1, Grid2, Grip1, Gtf2h2, Hnrnpa3, Hs6st2, Hsd17b4, Idh3a, Ipp, Itga2,
Jam3, Kat6b, Kcnb1, Kpna6, Krr1, Krt222, Larp4, Lpar6, Lpgat1, Lrrtm1, Lsm11, Maea, Map1b, Map7d1, Memo1, Metap1, Mex3b, Mindy2, Mitf, Myo9a, Naa15, Naa25, Nacc2, Nae1, Ncam2,
Ndfip1, Nova1, Npas3, Nrep, Nrp1, Ofd1, Oga, Osbpl6, Oxr1, Pak2, Paxbp1, Pcf11, Pdcl, Pde3a, Pde7a, Pdpn, Pef1, Pex5, Pgap1, Plcxd2, Plekhm3, Pon3, Pou3f3, Ppef1, Ppp1r12b,
Ppp1r2, Ppp4r3b, Pptc7, Prdm12, Prep, Prkcd, Purg, Rasl11b, Rhobtb3, Rictor, Rimkla, Rnf103, Robo2, Robo4, Rtn4, Runx2, Schip1, Scube1, Setbp1, Sfxn2, Shisa3, Shroom3, Skic3, Slain1, Slc26a2,
Slc30a7, Slc35a2, Slc44a1, Slc8a1, Slco5a1, Smc3, Snn, Snx27, Sox9, Spag9, Spata18, Srgap3, Srrm4, Srsf1, St6gal2, Steap2, Stxbp3, Taok1, Tbcel, Tbl1xr1, Tcf21, Tenm3, Tent4b, Tet3, Tex9,
Tgoln1, Thsd7a, Tiparp, Tmod1, Tpmt, Ube2d3, Ube2e1, Ube2h, Ubr5, Usf3, Usp27x, Utrn, Wac, Wdr72, Wnk3, Xkrx, Ythdf3, Zbtb41, Zc3h12b, Zfp148, Zfp518a, Zfp800, Zfp804a, Zik1, Zmym2
